# Endothelial cell, Blood vessel

Organism: Homo sapiens
Source: CellMarker 2.0
Tissue: Blood vessel
Condition: normal

Marker genes (96):
- FABP4 (fatty acid binding protein 4): experiment (PMID 32678909)
- ITGA4 (integrin subunit alpha 4): company (PMID )
- VEGFR-2: company (PMID ); experiment (PMID 20075975)
- PROCR (protein C receptor): reported as EPCR; company (PMID )
- FCGR2B (Fc gamma receptor IIb): review (PMID 33745018)
- VEGFA (vascular endothelial growth factor A): reported as VEGF; company (PMID ); experiment (PMID 9925752)
- PECAM1 (platelet and endothelial cell adhesion molecule 1): experiment (PMID 32678909)
- CD34 (CD34 molecule): company (PMID ); experiment (PMID 10792602, 19729007, 20075975, 24327471, 32981416, 35320046); review (PMID 32918672)
- VE-Cadherin: company (PMID ); experiment (PMID 10976807)
- Podocalyxin: company (PMID )
- ACE (angiotensin I converting enzyme): reported as CD143; company (PMID )
- SELE (selectin E): reported as CD62E; company (PMID ); experiment (PMID 33597545)
- SLAMF1 (signaling lymphocytic activation molecule family member 1): reported as CD150; company (PMID )
- VCAM1 (vascular cell adhesion molecule 1): reported as CD106; company (PMID )
- LYVE1 (lymphatic vessel endothelial hyaluronan receptor 1): reported as LYVE-1; company (PMID ); experiment (PMID 35422106); review (PMID 33745018)
- ESAM (endothelial cell adhesion molecule): company (PMID ); review (PMID 32918672)
- THBD (thrombomodulin): reported as BDCA-3, CD141; company (PMID )
- S1PR1 (sphingosine-1-phosphate receptor 1): reported as EDG1; company (PMID )
- Podoplanin: company (PMID )
- KDR (kinase insert domain receptor): reported as CD309, VEGFR, VEGFR2; company (PMID ); experiment (PMID 15746176, 32908310)
- CD40 (CD40 molecule): company (PMID )
- VWF (von Willebrand factor): experiment (PMID 35168605)
- CC Chemokine Receptor D6: company (PMID )
- Erythropoietin R: company (PMID )
- ANPEP (alanyl aminopeptidase, membrane): reported as CD13; company (PMID )
- Integrin alpha 4 beta 7: company (PMID )
- MRC1 (mannose receptor C-type 1): reported as CD206; company (PMID )
- FLT1 (fms related receptor tyrosine kinase 1): reported as VEGFR-1; company (PMID ); review (PMID 32918672)
- THSD7A (thrombospondin type 1 domain containing 7A): company (PMID )
- GJA4 (gap junction protein alpha 4): experiment (PMID 33597545)
- ACKR1 (atypical chemokine receptor 1 (Duffy blood group)): experiment (PMID 33597545)
- APLNR (apelin receptor): experiment (PMID 33597545)
- IL-1 RI: company (PMID )
- CLEC4M (C-type lectin domain family 4 member M): reported as CD299; company (PMID )
- Endoglin: company (PMID ); experiment (PMID 10976807)
- ICAM2 (intercellular adhesion molecule 2): reported as CD102; company (PMID ); experiment (PMID 9925752)
- TIE1 (tyrosine kinase with immunoglobulin like and EGF like domains 1): experiment (PMID 32981416)
- Stabilin-1: company (PMID )
- BSG (basigin (Ok blood group)): reported as CD147; company (PMID )
- KLF4 (KLF transcription factor 4): company (PMID )
- ITGB3 (integrin subunit beta 3): reported as CD61; company (PMID )
- CCL21 (C-C motif chemokine ligand 21): experiment (PMID 33597545)
- THSD1 (thrombospondin type 1 domain containing 1): company (PMID )
- FLT4 (fms related receptor tyrosine kinase 4): reported as VEGFR-3; company (PMID )
- Endomucin: company (PMID )
- TEK (TEK receptor tyrosine kinase): company (PMID )
- Coagulation Factor III: company (PMID )
- SCO2 (synthesis of cytochrome C oxidase 2): reported as PD-ECGF; company (PMID )
- COLEC11 (collectin subfamily member 11): company (PMID )
- LYVE: experiment (PMID 33597545)
- CD81 (CD81 molecule): company (PMID )
- FABP5 (fatty acid binding protein 5): company (PMID )
- IL-13 R alpha 1: company (PMID )
- VEcad: experiment (PMID 32908310)
- CD93 (CD93 molecule): company (PMID )
- SELP (selectin P): reported as CD62, CD62P; company (PMID )
- CD160 (CD160 molecule): company (PMID )
- FABP6 (fatty acid binding protein 6): company (PMID )
- ITGB2 (integrin subunit beta 2): reported as CD18; company (PMID )
- VEGFC (vascular endothelial growth factor C): experiment (PMID 33597545)
- ENG (endoglin): company (PMID ); experiment (PMID 15746176, 18317352)
- AGGF1 (angiogenic factor with G-patch and FHA domains 1): reported as VG5Q; company (PMID )
- DCBLD2 (discoidin, CUB and LCCL domain containing 2): company (PMID )
- ENTPD1 (ectonucleoside triphosphate diphosphohydrolase 1): reported as CD39; experiment (PMID 20075975)
- PROX1 (prospero homeobox 1): experiment (PMID 33597545)
- TIE-1: experiment (PMID 9925752)
- NECTIN2 (nectin cell adhesion molecule 2): reported as CD112; company (PMID )
- TNFRSF1A (TNF receptor superfamily member 1A): company (PMID )
- CDH1 (cadherin 1): reported as CD324; company (PMID )
- CD300g: company (PMID )
- ACKR5 (atypical chemokine receptor 5): review (PMID 33745018)
- Stabilin-2: company (PMID )
- NOS3 (nitric oxide synthase 3): experiment (PMID 35168605)
- S1PR3 (sphingosine-1-phosphate receptor 3): reported as EDG3; company (PMID )
- S1PR2 (sphingosine-1-phosphate receptor 2): reported as EDG5; company (PMID )
- SMActin: experiment (PMID 35422106)
- CDH5 (cadherin 5): experiment (PMID 32678909)
- CD151 (CD151 molecule (Raph blood group)): company (PMID )
- COLEC12 (collectin subfamily member 12): company (PMID )
- PLXDC1 (plexin domain containing 1): reported as TEM7; company (PMID )
- ICAM1 (intercellular adhesion molecule 1): reported as CD54; company (PMID ); experiment (PMID 35320046)
- ECSCR (endothelial cell surface expressed chemotaxis and apoptosis regulator): company (PMID )
- TNFRSF10A (TNF receptor superfamily member 10a): company (PMID )
- ANTXR1 (ANTXR cell adhesion molecule 1): reported as TEM8; company (PMID )
- EGFL7 (EGF like domain multiple 7): company (PMID )
- TNFRSF1B (TNF receptor superfamily member 1B): company (PMID )
- Integrin alpha 4 beta 1: company (PMID )
- S1PR5 (sphingosine-1-phosphate receptor 5): reported as EDG8; company (PMID )
- MCAM (melanoma cell adhesion molecule): reported as CD146; company (PMID )
- CD248 (CD248 molecule): company (PMID )
- CD36 (CD36 molecule (CD36 blood group)): company (PMID )
- TNFRSF10B (TNF receptor superfamily member 10b): company (PMID )
- STAB2 (stabilin 2): review (PMID 33745018)
- STAB1 (stabilin 1): review (PMID 33745018)
- S1PR4 (sphingosine-1-phosphate receptor 4): reported as EDG6; company (PMID )
- IB4: experiment (PMID 32401820)

Cell Ontology: CL:0000115
Papers: Lymphatic endothelial tumors induced by intraperitoneal injection of incomplete Freund's adjuvant. Experimental cell research 1999 (PMID 9925752) | An immunohistochemical study of developing glomeruli in human fetal kidneys. Kidney international 2000 (PMID 10792602) | Human first-trimester decidua vascular density: an immunohistochemical study using VE-cadherin and endoglin as endothelial cell markers. American journal of reproductive immunology (New York, N.Y. : 1989) 2000 (PMID 10976807) | Expressional regulation of angiopoietin-1 and -2 and the tie-1 and -2 receptor tyrosine kinases during cutaneous wound healing: a comparative study of normal and impaired repair. Laboratory investigation; a journal of technical methods and pathology 2001 (PMID 11310829) | Enhanced cytomegalovirus infection in atherosclerotic human blood vessels. The American journal of pathology 2004 (PMID 14742264) | Antibody phage display technologies with special reference to angiogenesis. FASEB journal : official publication of the Federation of American Societies for 2005 (PMID 15746176) | Effect of disrupted SOX18 transcription factor function on tumor growth, vascularization, and endothelial development. Journal of the National Cancer Institute 2006 (PMID 16882943) | Temporo-spatial distribution of blood vessels in human lumbar intervertebral discs. European spine journal : official publication of the European Spine Society, the 2006 (PMID 16947015)
